Organism: Xenopus laevis
Source: Gene Ontology annotations
Aspect: molecular function
Evidence codes: IEA electronic annotation

Genes annotated directly (2):
- cnst.S: enables, IEA
- cnst.L: enables, IEA

GO term: connexin binding
Binding to a connexin, any of a group of related proteins that assemble to form gap junctions.
Identifier: GO:0071253
Parent terms: is a protein binding
